Organism: Homo sapiens
Source: Enrichr library DisGeNET
Set type: genes associated with a disease
Resource: https://www.disgenet.org

Genes (10):
ADRB3, HNF4A, INSR, PPARG, AGPAT2, PDE3B, FOS, BSCL2, CAV1, APRT

Set: Lipoatrophic Diabetes Mellitus
